# Tubulin

Organism: Homo sapiens
Source: Enrichr library Pfam Domains 2019
Set type: genes whose proteins contain a domain or belong to a family
Resource: https://pfam.xfam.org/

Genes (23):
TUBA1A TUBA1B TUBA1C TUBA3C TUBA3D TUBA3E TUBA4A TUBA4B TUBA8 TUBAL3 TUBB TUBB1 TUBB2A TUBB2B TUBB3 TUBB4A TUBB4B TUBB6 TUBB8 TUBD1 TUBE1 TUBG1 TUBG2
